Gene list: cdh11
Species: Homo sapiens
Database: Harmonizome dataset GeneRIF Biological Term Annotations
Description: cadherin 11, type 2, OB-cadherin (osteoblast). This gene encodes a type II classical cadherin from the cadherin superfamily, integral membrane proteins that mediate calcium-dependent cell-cell adhesion. Mature cadherin proteins are composed of a large N-terminal extracellular domain, a single membrane-spanning domain, and a small, highly conserved C-terminal cytoplasmic domain. Type II (atypical) cadherins are defined based on their lack of a HAV cell adhesion recognition sequence specific to type I cadherins. Expression of this particular cadherin in osteoblastic cell lines, and its upregulation during differentiation, suggests a specific function in bone development and maintenance. [provided by RefSeq, Jul 2008] (NCBI Entrez Gene Database, 1009)
Set type: biological term
Association: gene-biological term associations from literature-supported statements describing functions of genes
Measurement: association by literature curation

Genes (6):
- CTNNB1 (catenin beta 1)
- WNT1 (Wnt family member 1)
- CTNNBIP1 (catenin beta interacting protein 1)
- USP6 (ubiquitin specific peptidase 6)
- CDH11 (cadherin 11)
- TP53 (tumor protein p53)
